# postsynaptic endosome

Organism: Sus scrofa
Source: Gene Ontology annotations
Aspect: cellular component
Evidence codes: IEA electronic annotation

An endosomal compartment that is part of the post-synapse. Only early and recycling endosomes are typically present in the postsynapse.

Genes annotated directly (1):
- PIK3C3 (phosphatidylinositol 3-kinase catalytic subunit type 3): is active in, IEA

Further genes annotated to more specific terms (9):
STX12, MKLN1, GRIPAP1, ANP32E, ZDHHC2, AKAP5, VPS26B, RAB11A, SNX6

Identifier: GO:0098845
Parent terms: is a endosome; part of postsynapse
Child terms with annotated genes: postsynaptic recycling endosome (5); postsynaptic early endosome (3); postsynaptic endosome membrane (3)
